Organism: Danio rerio
Source: Gene Ontology annotations
Aspect: biological process
Evidence codes: IBA biological aspect of ancestor; IEA electronic annotation; ISS sequence or structural similarity

Genes annotated directly (5):
- lamtor3 (late endosomal/lysosomal adaptor, MAPK and MTOR activator 3): involved in, ISS
- lamtor4 (late endosomal/lysosomal adaptor, MAPK and MTOR activator 4): involved in, IEA; ISS; IBA
- smcr8b (Smith-Magenis syndrome chromosome region, candidate 8b): involved in, ISS
- lamtor2 (late endosomal/lysosomal adaptor, MAPK and MTOR activator 2): involved in, IEA; ISS
- slc38a9 (solute carrier family 38 member 9): involved in, ISS

Genes annotated directly: involved in, IEA (4):
lamtor1 rragd rragcb wdr24

Further genes annotated to more specific terms (9):
- seh1l (SEH1-like (S. cerevisiae))
- waca (WW domain containing adaptor with coiled-coil a)
- mios (missing oocyte, meiosis regulator, homolog (Drosophila))
- gpr137ba (G protein-coupled receptor 137Ba)
- stambpl1 (STAM binding protein-like 1)
- wdr59 (WD repeat domain 59)
- pim2 (Pim-2 proto-oncogene, serine/threonine kinase)
- otud5b (OTU deubiquitinase 5b)
- otud5a (OTU deubiquitinase 5a)

GO term: positive regulation of TOR signaling
Any process that activates or increases the frequency, rate or extent of TOR signaling.
Identifier: GO:0032008
Synonyms: positive regulation of target of rapamycin signaling pathway; positive regulation of target of rapamycin signalling pathway; positive regulation of TOR signaling pathway; positive regulation of TOR signalling pathway; up regulation of TOR signaling pathway; up-regulation of TOR signaling pathway
Parent terms: is a regulation of TOR signaling; is a positive regulation of intracellular signal transduction
Regulates: positively regulates TOR signaling
Child terms with annotated genes: positive regulation of TORC1 signaling (16); positive regulation of TORC2 signaling (2)
